glucagon secretion (GO:0070091)
Homo sapiens, miEAA, GO Annotations indirect mature

microRNAs (22):
- hsa-let-7c-5p
- hsa-miR-125a-3p
- hsa-miR-142-3p
- hsa-miR-9-5p
- hsa-miR-335-5p
- hsa-miR-365a-3p
- hsa-miR-136-5p
- hsa-miR-146b-5p
- hsa-miR-1-3p
- hsa-let-7a-5p
- hsa-miR-107
- hsa-miR-146a-5p
- hsa-miR-98-5p
- hsa-miR-106a-5p
- hsa-miR-203a-3p
- hsa-miR-223-3p
- hsa-miR-149-5p
- hsa-miR-124-3p
- hsa-miR-451a
- hsa-miR-26a-5p
- hsa-let-7f-5p
- hsa-miR-155-5p
